# linoleic acid metabolic pathway

Organism: Rattus norvegicus
Source: Rat Genome Database Pathway Ontology annotations
Evidence codes: IDA direct assay; IEA electronic annotation; ISO sequence orthology

Those enzymatic reactions involved in the synthesis, utilization or degradation of linoleic acid - an unsaturated omega-6 fatty acid. Linoleic acid is an essential fatty acid that humans and other animals cannot synthesize and must obtain from diet.

Genes annotated directly (4):
- Cyp4a1 (cytochrome P450, family 4, subfamily a, polypeptide 1): IDA PMID:10362749
- Cyp4a2 (cytochrome P450, family 4, subfamily a, polypeptide 2): IDA PMID:10362749
- Cyp4a3 (cytochrome P450, family 4, subfamily a, polypeptide 3): IDA PMID:10362749
- Pla2g4b (phospholipase A2 group IVB): IEA from KEGG; ISO from SMPDB

Genes annotated directly: IEA from KEGG (32):
Alox12e, Alox15, Cyp1a2, Cyp2c11, Cyp2c12, Cyp2c13, Cyp2c22, Cyp2c23, Cyp2c7, Cyp2e1, Cyp2j16, Cyp2j3, Cyp2j4, Cyp3a18, Cyp3a2, Cyp3a23-3a1, Cyp3a9, Pla2g10, Pla2g12a, Pla2g12b, Pla2g1b, Pla2g2a, Pla2g2c, Pla2g2d, Pla2g2f,
Pla2g3, Pla2g4a, Pla2g4e, Pla2g4f, Pla2g5, Pla2g6, Plb1

Genes annotated directly: ISO from SMPDB (4):
Elovl4, Fads1, Fads2, Elovl5

Identifier: PW:0000523
Parent terms: is a fatty acid metabolic pathway
